# atherosclerosis

Organism: Homo sapiens
Source: Harmonizome dataset HPO Gene-Disease Associations
Set type: phenotype
Association: gene-phenotype associations by mapping disease genes to disease phenotypes
Measurement: association by data aggregation

A thickening and loss of elasticity of the walls of ARTERIES that occurs with formation of ATHEROSCLEROTIC PLAQUES within the ARTERIAL INTIMA. (Experimental Factor Ontology, EFO_0003914)

Genes (80):
ABCA1, ABCC6, ABCG5, ABCG8, ACTA2, AGPAT2, AGXT, AKT2, ALMS1, ANTXR1, APOA1, APOB, APOE, BANF1, BAZ1B, BRAF, BSCL2, C4A, CALR, CAV1, CBS, CLIP2, CTLA4, CYP27A1, ELN,
ENPP1, FOS, GGCX, GLA, GLB1, GTF2I, GTF2IRD1, HGD, HLA-B, HLA-DPB1, IDUA, IL10, IL12B, IL12RB2, IL23R, JAK2, KCNJ5, LCAT, LDLRAP1, LIMK1, LIPA, LIPC, LMNA, LPA, LPL,
MEFV, MLX, MPL, MYH11, MYH9, NOD2, NOTCH3, NPC1, NPC2, PPARG, PRTN3, PTEN, PTPN11, PTPN22, RAF1, RFC2, SC5D, SERPIND1, SH2B3, SLC2A10, SMPD1, STAT4, TBL2, TET2, TLR4,
TNFRSF1A, TNXB, TP53, WRN, ZMPSTE24

Link: http://compbio.charite.de/hpoweb/showterm?id=HP:0002621
